Transcription factor: SOX30 (SRY-box transcription factor 30)
Species: Homo sapiens
Database: ChEA3 tissue library, colon
Content: genes co-expressed with the factor in samples of this tissue

Co-expressed genes (300):
RBKS, BTD, CISD1, PEX16, TECR, POLD4, CYP39A1, ABCC11, NDUFA12, LAMTOR1, PCTP, ABHD13, PEX14, RP11-561C5.4, BOLA2, IQSEC2, LXN, DTNBP1, RP4-613B23.5, RNF5, FDX1, TCN2, AUP1, CDK2AP2, GALT,
ZDHHC13, COMMD3-BMI1, AC104532.2, CAAP1, PMS2P7, SPIN2B, OTUB1, TNFSF10, RP11-599B13.6, ZNF691, ABHD8, CIDECP1, RP11-77K12.1, NPHP3-ACAD11, TM9SF1, ZNF771, C1orf210, FSAF1, RP11-80H5.5, CCDC159, PMS2P4, PDSS2, RAB11B, PIN1, SLC29A3,
CTC-487M23.8, DCAF6, TRIP4, ATP5IF1, PIGF, ZNF767P, HMGN3, FAM120AOS, MPC1, DEGS2, COMMD5, TMEM11, ASCC1, EMC4, NAA38, EXOSC3, HCFC1R1, ZNRF2, ZNF687, SLC25A53, DCAKD, RNF146, NDUFB6, ABHD14B, NDUFC2-KCTD14,
TMEM69, CIAPIN1, OCEL1, BOLA3, OXNAD1, SLC35E2A, DAD1, NDUFA7, RNLS, CHMP6, PRSS3, RP11-196G11.1, IFIH1, MIF4GD, ZNF226, TMEM143, TAPBP, ATG5, REEP4, AL358852.1, METAP1, PIK3R4, DMAC1, GSS, TREX1,
ZNF706, AC011513.3, COMMD7, DNAJC17, UBE2L3, ATOH1, ETFRF1, PSMD10, ZNF576, POLR2I, MARCHF3, ATP23, ALKBH3, ATP5PF, PPP1R7, TMBIM1, TSLIG1, UBALD2, TMEM171, RP11-371E8.4, UFM1, WASH3P, GARIN5A, TBC1D10A, TMEM72,
B3GNT8, STX5, TMEM187, ZNHIT6, MRPL43, PEX11B, ATP6V0D1, TAB1, MFSD8, CCL15-CCL14, ATP6V1E1, MCEE, MANSC1, RP11-20I23.3, ZNF606, PRR34, DPAGT1, ATP6AP1, TOP3A, SPA17, CDPF1, IP6K2, BBS1, GTF2E1, FARS2,
ATAT1, MPV17, SPATA2L, DR1, BLOC1S4, TMSB4XP4, RP11-849H4.2, CAMTA1, RETREG3, ADGRF3, CRB3, ATF1, PRR15L, MRFAP1L1, SIRT7, RAB19, ZNF232, NUDT16L2P, RBM42, MRPL44, TATDN1, TSTD1, STAM2, C19orf53, SH3BGRL3,
IL10RB, BFAR, C10orf95, HAUS7, PIN4, AIFM2, ZBTB45, SLC51B, MRPS6, GEMIN7, RDH5, P2RY6, SLC25A38, PLPBP, MAT2B, RP11-1134I14.2, AK8, GPR35, ZFP64, FAM162A, BLOC1S2, PIP4K2C, RBX1, RABAC1, CCL28,
PIK3R2, LRRC24, ATP5MJ, LMAN2L, ZXDA, TBC1D31, SSBP2, PLPP6, RBM45, SYNJ2BP-COX16, TTC33, ATP6V1G1, SNRNP40, NOL7, COX6C, C9orf152, BCL2L2-PABPN1, FXYD1, GLYCTK, OST4, DNAJC15, F8A3, COPS5, TPST2, COPE,
NDUFA3, DNAJC19, FKBP2, RP11-977G19.10, ANG, ANKMY1, WDR83OS, MKRN2OS, ARL6IP6, PMF1-BGLAP, C14orf119, CDK9, RP11-244H3.4, CH17-270A2.2, YIPF2, TENT2, PIGBOS1, PLEKHB1, CXCL14, SUCLG1, WDR48, RPF1, MRPL34, POMK, RPP25L,
MS4A4A, TMEM230, FPGT, DPY19L2P3, DDX20, MED29, AC241585.1, TIGAR, PDCL3, PEDS1, GOLGA7, PRRT3, OSGIN1, PARP3, RIT1, BORCS8-MEF2B, SFXN5, TMPRSS4, KGD4, MICOS10, DYNLRB1, TMEM238L, TMEM134, DUSP28, SQOR,
C2orf76, RNASE1, NDUFB4, MIEN1, ACOT8, BRME1, ECD, CENPM, SHD, LGALS3, TCHP, LACTB, UBE2E2, RAD51B, RP5-874C20.8, CD58, SNAPC2, RPH3AL, TMED5, RP11-26J3.4, ACTR3C, LONRF3, GPR160, HCG4P7, COA4
